# regulation of actin filament-based process (GO:0032970)

Organism: Drosophila melanogaster
Source: FlyEnrichr library GO Biological Process 2018
Set type: genes annotated to a Gene Ontology biological process

Genes (19):
Abi Cdc42 conu Crk ed ena jar Lst8 Moe Rho1 RhoGAP92B RhoL rictor Rok shi sqh step sti Tsc1
